Organism: Candida parapsilosis CDC317
Source: Gene Ontology annotations
Aspect: cellular component
Evidence codes: IEA electronic annotation

Genes annotated directly (1):
- CPAR2_102180 (uncharacterized protein): part of, IEA

GO term: Ddb1-Ckn1 complex
A heterodimeric nucleotide-excision repair complex that is involved in transcription-coupled repair. The subunits are known as Ddb1 and Ckn1 in S. pombe; Ddb1 contains a motif called the DDB-box that interacts with adaptor proteins for DDB1/cullin 4 ubiquitin ligases.
Identifier: GO:0070912
Parent terms: is a nucleotide-excision repair complex
